Organism: Homo sapiens
Source: CellMarker 2.0
Tissue: Liver
Condition: normal

Marker genes (7):
- CD83 (CD83 molecule): experiment (PMID 33631227)
- CD68 (CD68 molecule): experiment (PMID 28791439)
- CD163 (CD163 molecule): experiment (PMID 33631227)
- S100A8 (S100 calcium binding protein A8): experiment (PMID 34986867)
- CD14 (CD14 molecule): experiment (PMID 23259611, 24757288, 27781378, 29117436)
- FCGR3A (Fc gamma receptor IIIa): reported as CD16; experiment (PMID 23259611, 24757288, 29117436)
- CD40 (CD40 molecule): experiment (PMID 33631227)

Cell type: Monocyte, Liver
Cell Ontology: CL:0000576
Papers: Functional role of intrahepatic monocyte subsets for the progression of liver inflammation and liver fibrosis in vivo. Fibrogenesis & tissue repair 2012 (PMID 23259611) | Monocyte subsets in schistosomiasis patients with periportal fibrosis. Mediators of inflammation 2014 (PMID 24757288) | Mass cytometry reveals a distinct immunoprofile of operational tolerance in pediatric liver transplantation. Pediatric transplantation 2016 (PMID 27781378) | Metabolic crosstalk between fatty pancreas and fatty liver: effects on local inflammation and insulin secretion. Diabetologia 2017 (PMID 28791439) | Isolation, Cryopreservation, and Immunophenotyping of Human Peripheral Blood Mononuclear Cells. Current protocols in toxicology 2017 (PMID 29117436) | Activation and transcriptional profile of monocytes and CD10 + T cells are altered in checkpoint inhibitor-related hepatitis. Journal of hepatology 2021 (PMID 33631227) | Hepatocellular carcinoma patients with high circulating cytotoxic T cells and intra-tumoral immune signature benefit from pembrolizumab: results from a single-arm phase 2 trial. Genome medicine 2022 (PMID 34986867)
